# uterine cervix

Organism: Homo sapiens
Source: Harmonizome dataset TISSUES Text-mining Tissue Protein Expression Evidence Scores
Set type: tissue
Association: protein-tissue associations from automated text-mining of biomedical literature
Measurement: association by text-mining

A constricted portion of an organ or part; especially: the narrow outer end of the uterus. (BRENDA Tissue and Enzyme Source Ontology, BTO_0001421)

Genes (1646):
TP53, CASP3, CDKN2A, HNRNPC, IGFBP1, HNRNPDL, BAX, PGR, ESR1, OR2AG1, PARP1, CDK1, NCAM1, HLA-G, CASP8, JUN, CCNB1, TNF, PRL, ANXA5, ABCB1, TF, GJA1, PLK1, CD4,
SRSF1, TOP1, HSPA4, PCNA, EGFR, AKT1, CASP9, PRKDC, PAEP, FN1, SP1, GTF3C1, RNASEH2A, GP5, IL1B, NR3C1, MMP9, FOS, BDP1, ALPP, AURKB, ALPG, ALPL, TFRC, YY1,
CDK2, FOLR2, MMP2, SRSF2, IFNA1, TNFSF10, CDKN1A, COIL, RB1, GTF2B, FOLR1, EIF4G1, CA9, H3-3B, H3-3A, PTGS2, CDC42, H3-7, UNK, PTBP1, RAC1, RAC3, NUCLEOLIN, NFKBIA, BCL2L1,
CSH2, BUB1B, CENPC, NFIC, GJB2, PGF, RNASEL, KCP, HSP90AA1, TERT, DNAH8, XPO1, SERPINH1, CXCL8, CSH1, UBE3A, HNRNPA1, MCM7, HDAC9, BIRC5, NFIX, CCND1, DHFR, H4C13, H4C16,
HRAS, H2AC20, H2AC18, H2AC19, NUP153, CENPE, H4C3, H4C2, H4C1, H4C6, H4C5, H4C4, H4C12, H4C11, H4C9, H4C8, H4C15, H4C14, IL6, TAT, PRIM1, MGMT, STAT1, SRC, PABPC1,
FASLG, NUMA1, GLB1, HLA-C, H2AX, ATM, MCM3, GSTA1, TGFB1, HIF1A, GSTA4, BCL2, GSTA3, TXN, CD79A, GSTA2, LGALS1, EIF2S1, GJC1, CDK9, HSF1, TSPO, LGALS4, ESR2, CHEK1,
NFIA, NPM1, CDC25C, HLA-A, CDH1, UNG, OXTR, KRT7, FBLL1, ARF6, CDC25B, STK11, LIG1, CD55, SNRNP70, RNASE1, EIF4B, ACTG1, PLG, ALB, CDC20, ACTB, GOLGA4, NFIB, ERBB2,
TIMP1, DDB1, H2BC9, H2BC5, HDAC1, CSNK2A1, RPP38, MYC, TGOLN2, RPA1, CSN1S1, FHIT, EMD, MCM4, H2BC26, H2BC18, H2BC1, TCF3, BCKDHB, EIF4E, CCR5, TOP3A, PVR, FTH1, ERVW-1,
EEA1, H2BC7, H2BC4, LIG4, CREB1, MDM2, UBTF, SGO1, RNPS1, GAPDH, DDX19B, BUB1, TBP, IDO1, AR, BECN1, UPF1, HSPA8, XRCC6, SRF, DDB2, PRDX5, ZW10, MCM2, CALM3,
CALM2, CALM1, PRF1, XIAP, REL, CARD17P, CENPB, TIMP2, PRKN, CCL2, VEGFA, TYMS, FTL, F2, CD44, LIG3, XPA, HLA-B, HNF1A, SOD2, MMP1, IGF1, PUF60, IL2, STAT3,
CDC6, WEE1, CCNT1, KLRD1, MAP4, HLA-E, ENOX2, MTOR, CDK4, IL1A, NF1, RTCA, RFC2, ELAVL1, CTSD, MUC5B, INS, MAPK8, CD209, MAPK14, HMGB3, PCBP2, PTEN, PLAU, CAT,
FLT1, HOXA10, TGFB2, SLC2A1, DNASE1, TNFRSF1A, HELB, AIFM1, RELA, LMNA, EIF2AK2, POLI, SMARCA4, XPC, MMP10, RPA2, MTERF1, RPP30, MKI67, TAF2, H2AC8, H2AC4, RECQL, IKBKB, TAF8,
ICAM1, CLSPN, IRF1, IFNB1, NCBP2, DNAJB1, GOLIM4, CRYGC, MACROH2A1, PTPA, DNTT, H2AB1, H2AB2, H2AZ2, GP6, CD68, RAD23B, PAPPA, HSPD1, SLBP, ARF1, F2R, CFAP20, DNASE1L3, ZNF143,
ABCC1, MTF1, PTGS1, KLRC1, EPS15, CDC25A, TYMP, FADD, MMP3, TSG101, GJA8, CDK7, LAMP1, HEXIM1, DNMT1, CTSB, H2AC14, H2AC7, H2AC12, H2AJ, MRE11, MACROH2A2, GJB3, H2AC17, ITGA2,
KRT17, IL11, H2AC11, MGAM, TIMP3, MCM5, CHMP4A, SERPINB1, B4GALT6, MMP8, PAX8, IVL, BRCA1, CDKN1B, ERCC5, KRT18, RAD51, ABCG2, IL10, STX2, HMGB2, DAXX, CENPF, CUL1, KIF11,
RXFP1, TFAM, UBE2S, TOPBP1, KAT5, CD46, RPS6, RNASEH1, AGO2, SLC46A1, DCTN1, PTPN12, CPSF1, AHRR, PKN1, PML, CREBBP, POLRMT, ANK1, PLSCR3, CD34, RFC4, NUP107, SP6, RPP14,
KRT13, KRAS, CPSF3, DECR1, NDC80, PPP1R1C, ACP3, RPN1, POU2F1, TLR4, CEACAM1, CNN1, INCENP, ABCC3, RARS1, PTPN11, DIABLO, FOXM1, SSB, GTF2F1, PARG, BIRC2, CSF2, NUP98, EBAG9,
PAK1, ENO2, HBA2, CD69, TOMM20, PTPN3, ECT2, CCND3, ZHX2, ANXA2, IGHV3-30, MAP2, PCBP1, DNMT3B, PHB2, HOXA11, FST, HBA1, CALR, RRM2, BSG, DAP, NUF2, MIB1, ATXN1,
USF1, NUP214, GJA4, TUBA1A, LCK, FANCD2, OGG1, TFB2M, ETS1, HCFC1, RAE1, TLR2, PROK1, DICER1, ATF6, MMUT, RPP25, GJA5, CT47A9, RAB11FIP1, H1-5, U2AF2, EIF5A, RRM2B, NOL7,
RASSF1, DCN, TXNRD1, KAT2B, UBE2H, MX1, XRCC1, PSG9, RAN, ZNF79, KRT8, WRN, MX2, MYBL2, CASP2, CCNB2, NCOA1, CYB5D2, EGR1, CAV1, MIS12, HNRNPD, LMNB2, CDC7, STN1,
PTGER4, MAPKAPK2, KRT4, BRD4, ISG15, BBOX1, HRH1, GORASP2, SLPI, MAP7, M6PR, KRT20, CANX, HNRNPM, NONO, CRH, RPP40, RPS6KA1, GABPB1, GTF3A, SRY, MYCBP, NOTCH1, NEK2, HNRNPK,
CDT1, VEGFC, DDIT3, UBE2K, RAB34, H1-1, SPTB, SMUG1, SRSF5, MAGOH, CRYAB, PYM1, HBB, STX1A, F3, DUT, TAB1, SLCO2A1, PLA2G1B, NFKBIB, POLH, CSNK2B, FCHO2, RHOB, EIF2AK3,
ATG5, AHR, CTSS, ST8SIA2, PTPRD, RAD17, ST6GAL1, KPNA2, VCL, RFC5, CALCA, TAF1L, PLEK, PLK2, PRMT1, LTF, AFP, SRSF3, TLR3, KLRK1, G6PD, SUMO3, MAGOHB, PRMT5, P4HB,
SQSTM1, ZNF582, POU2F2, KIF4A, BCL2L11, TFAP2A, PLIN3, IL11RA, RPS26, HNRNPF, ISG20, METTL1, BUB3, STAT2, EEF2, HPGD, CDK6, LMNB1, DEK, BIRC3, RFC3, GRIP1, MTRF1L, ATG2A, XRCC4,
SNORA29, TOMM34, CD80, EIF2S2, VPS28, CHMP6, RAB5A, ERCC1, CXCR4, VPS4B, ADA, CLASP2, CIITA, CCNA1, ERAL1, SKP2, USF2, CD59, PFKFB3, INO80B, RLN2, DNAJC6, SMN2, MAPT, DHX36,
PNPT1, NDRG1, GJB1, DNM2, TOPORS, SUMO2, PXN, TERF1, AP2M1, RBBP4, CNTLN, NUP62, IGFBP3, SRPK1, SERGEF, NASP, TOMM7, ANXA1, MAPK3, LYZ, CXADR, CXCL12, MSH2, ACER2, HNRNPU,
AKAP8, SSBP1, RO60, ERCC4, SFPQ, PTGFR, CTRL, ELANE, MGAT5, HLA-DMA, CENPS, AUNIP, XRN1, TACC3, MUC1, MTPAP, IRF9, TPX2, ODC1, NDUFA13, CETN2, NKX2-1, ERCC2, CSF1, SERPINE1,
STX5, RUBCNL, SUPT5H, MFN1, RAB1B, HABP4, FSCN1, ESCO2, RACK1, CFTR, DLGAP5, CDSN, GZMB, PROKR1, AP1M2, NOAZFP, TRIM21, CASP7, APAF1, FLNA, DCTN2, SNRPA, LETM1, CDCA8, CBX5,
TRIM6, KHDRBS1, HNF4A, RAB21, MAP3K20, CILK1, AHCTF1, MUC6, SDC1, JAK1, DCP2, ZNF10, MYO5B, MRPS12, AP3M1, COL6A1, PAIP2, IRF2, ZNF76, RAB6A, TFB1M, ZWINT, GMNN, APEX1, IFNA2,
SPC25, SRP9P1, SRP9, TENT4A, HTRA1, TDG, HBG2, REV1, NUP133, IFT57, HSP90B1, HMGN2, TPM2, C1QBP, UBE2D1, NECTIN1, CDC45, LMAN1, TIAL1, ANG, CD86, EHD1, POP4, AURKA, MICA,
B3GAT1, RPL5, SCAMP3, MCM10, GOLPH3, GNRH1, MFN2, DLG1, CHAF1A, NCR1, DNAJA1, KRT5, DDX23, RFC1, BST2, SYP, CDA, IGF2, ILF3, UBE2C, ISCA1, CAMKK2, ARL3, EZR, GJD2,
TAGLN, HDAC2, KRT14, TIA1, SPC24, ENDOG, NIBAN2, IGF2R, NEK6, HSF2, FOXO1, THRA, DROSHA, NTHL1, ETV4, MMP7, MMP14, COG4, GSTP1, GJA3, PACS1, RTN3, CAPRIN1, RAD9A, IL15,
CENPH, GLRX, CD82, CBX3, JUND, RFX1, TRRAP, E2F1, GLRX2, HECTD3, ELP3, TOP2B, FGFR2, TMEM192, MCRS1, PRKD1, MYB, OGT, BANF1, RRM1, PSEN2, APOBEC3G, RAB11FIP3, LSM10, MAP3K5,
GJC2, GADD45A, NEK7, RCC1, AREG, OSCP1, LDLR, ITPKB, PRLR, VCP, ESRRA, HDAC3, GNLY, ADAR, CMTM1, HTT, RPSA, GJC3, TOP2A, OSBPL2, CCNH, PTGES, EEF1G, HFE, SET,
REPIN1, HSD3B1, LIMK1, CHGA, TRIM24, TNPO2, PPIA, HMOX1, MAPK13, LATS1, ENOX1, XBP1, NGDN, HBE1, TEN1, ARF3, MICU1, PLAT, SPATA13, GEMIN8, RANBP2, NOS3, FOXP3, SP100, TICAM2,
GJB6, BAG1, STX6, RAD50, H3C13, H3C14, H3C15, RBP1, TPPP3, IL2RG, SRSF9, CPSF6, FANCI, IRF3, PCGF5, CASP10, ASGR2, SKP1, IL4, WASF2, TTC5, MUC4, SCX, ALPI, POP5,
HLTF, VDR, ZNF614, LMAN2L, ASF1A, NUP160, SRCAP, POMC, CTTN, AKR1C1, CD9, RANBP1, SLC25A6, UBE2D2, STRAP, JAK2, TAF1, MAPK11, ASGR1, DBF4, FZD10, PRKACB, KATNB1, HNF1B, TRIM5,
HEXIM2, INHA, PLA2G4A, DTL, WASF1, GOLGA3, STOX2, HNRNPA2B1, MARS1, SNRPD1, DES, WT1, TMEM62, PAX1, PTAFR, NRAS, NFKB2, CTSL, RECQL4, SST, WDHD1, RAP2B, MIR214, RACGAP1, YWHAB,
CRHBP, RAB22A, TPR, PSKH1, SDC4, EBNA1BP2, B4GALT5, SAR1A, RRAGD, EIF4EBP1, IFT122, CAST, IMMT, GOLGA2, WDR59, DTYMK, HMGB1, CCDC154, GTPBP10, GJB7, HMGN4, RGPD8, H2BC3, FIRRM, CCDC124,
YIPF3, SERPINB2, DHX8, PRPF19, NEK3, CENPV, GNL3L, FGF1, CEBPB, REN, CBS, MIR21, QARS, CCN1, TXNL1, SIRT1, NIN, POLDIP3, IFI35, SNX1, BLCAP, SERPINA6, VDAC1, SRRM1, HBEGF,
TCEA1, TJP1, ARHGAP18, UPF2, CRYAA, PRDX1, FXYD4, RPL7, USP15, VPS4A, NYNRIN, GSN, DAPK1, MARCHF5, KIF23, HDAC6, COPS5, SERPINB6, SCGB1A1, MAP2K4, SLC7A5, USP16, RAB11A, TRADD, ADARB1,
AKR1B1, ICAM3, CBL, MYO10, HMGA2, DBR1, ATG9B, LAP3, MAPK1, LARP7, MORF4, LGALS7B, ATP23, RIN3, B2M, SRSF12, SNX30, MEPCE, SLC5A5, EIF3L, NOL10, UTP18, FAM169A, CMTR1, C19orf33,
PLCXD2, MCUR1, CDH2, ADCY2, MTFP1, SNRNP200, CHD6, H2BC21, STOX1, POLD1, CEACAM3, SMG6, UGCG, URM1, APBA3, LGALS7, STX16, TBC1D16, MRPS28, LGALS3, LARP4, TCF23, IFTAP, XRCC5, GEMIN4,
MLH1, ALLC, CD83, HBZ, PTGER2, F8, PRPF18, KDR, GSDMB, RAB5C, SEBOX, PCNT, CAMSAP3, MAP1LC3B, XRCC3, EQTN, VASP, PCCA, TXN2, FGF2, UTP4, PSPC1, AURKC, CD38, SCARB1,
RPL26L1, GPX1, RAB11FIP2, ZMYM4, RNGTT, CA2, FAXDC2, CTCF, GART, NT5E, CDKN1C, BRCA2, COG8, TFE3, PTPRC, DAP3, MCRIP2, ORAI1, DNMT3A, LEFTY2, IFNAR2, EIF5, LBR, E2F5, MYO5A,
DDX50, C3orf52, GRSF1, STRA13, SERPINB10, CSTF2, HPRT1, SLCO1B1, CSTA, KIF2C, KPNB1, CXCL1, DNM1, HSPB1, ZWILCH, PIDD1, FSTL3, ANXA4, HPD, VWF, PTHLH, NTPCR, SLC17A5, SDC2, OAS1,
FKBP4, UBE2G2, ACAP1, EXOSC2, RARB, TPPP, UBR5, CLASP1, EXOSC4, SEPTIN11, TAP1, CASP6, FAM174C, TBC1D15, TNFRSF10B, PPARG, ABCB4, ZXDA, PCYT1B, SRP72, GRB2, TMPRSS11B, CARM1, SIK3, IL2RA,
CCL3, DBT, CNFN, RRAGC, AGO1, CLIP1, TAF11, MAPKAPK5, DENR, NCOR1, FOSL1, CDKL3, HARS1, TRERF1, TYK2, CDC27, AGT, CD19, ASF1B, FBXW10, GSTM1, S100P, AFF4, HSD11B1, HNMT,
SLC1A5, TCN2, SMAD2, IL10RA, TAC1, IFNG, ENY2, FBXO28, NFAT5, ALOX5, APOB, DDX47, ATP2C1, RNASET2, NEIL1, VCAM1, KIF15, YBX1, GATA3, DAPK3, RUVBL2, VPS11, NKRF, CELA3A, COQ4,
PAX2, NUDT5, RPS6KB1, RRP36, RTCB, SERTAD1, HOXA13, PGK1, RIN1, EPOR, CHMP4B, CEACAM6, OPTN, UCN, SLC6A4, CEACAM5, PFKM, ZFC3H1, ATG9A, IL24, EDN1, SPNS1, IMPDH2, ARF5, ENDOU,
ATF4, CKAP5, NRM, LIN54, TXNDC5, ANLN, CD3D, CELA1, TRMT10C, CCNA2, LMAN2, CENPA, NUBP2, SELE, DSE, SMARCA2, COG7, UBE2E1, GEMIN5, SBDS, PRB3, SPATA12, MET, GSK3B, PARPBP,
ENO1, BIRC7, ZFYVE9, MAFF, HINFP, GPX5, EML3, TENT4B, COG6, ARID1A, PTTG1, RILP, MRPL1, ACKR1, NIPBL, SAFB, NCAPG2, ATP5PO, CCDC69, POLR2A, GPX4, STIM1, MYH9, MRGBP, MIR17,
DNAJC11, DPP4, PARN, MMP11, HNRNPUL1, CCR2, TLR8, SRSF8, IWS1, SERPINB4, E4F1, MCF2, FBXL16, MRC1, TNFRSF1B, ABCE1, IFI30, ARL6IP1, E2F6, FEN1, THY1, SH2D3A, MCM6, HOXC5, NOLC1,
PLA2G7, TFPI2, SSNA1, CSK, TNPO1, INPPL1, DKK1, CAMKMT, CRP, S100A9, PLCXD1, MAP7D3, PRC1, ATIC, STARD13, LY6G5B, CCZ1B, CCZ1, ANKRD13A, SNX2, TRHDE, DDX6, ELL, SLC7A10, GGA2,
WDR48, RPS2, MCU, AQP8, TSNAX, CCDC88A, MACROD1, TOX, TLR1, GUSB, PLEKHG6, HSP90AB1, RAB31, KIR3DL3, CEP55, HAS2, ARHGAP1, CFL1, EBF1, METTL3, EEF1A1, MTERF2, PPP1R15A, TRIM27, SDHAF2,
HSPA9, EIF2AK1, RNF186, FOLR3, TRIM62, UBXN4, AMFR, DNAJC9, STMN1, ACAP2, DNASE1L1, CREG2, SCYL2, KRT10, KIR3DL2, DHX16, CALD1, PLA2G15, TGM1, SRP54, MECR, TAMALIN, PKLR, SEPTIN5, TESK1,
DPF2, RPS3, DUSP3, HNRNPL, RAD51C, THBS1, SMARCA5, HOXC10, SUN1, TRAF1, POR, NFE2, TAPBP, ZXDC, PKM, OAS3, ATG4B, TMTC3, MIF, AKR1C3, CXCL10, TP73, WARS1, KDM3A, ACO1,
NPY, SUSD2, PDS5A, CYP1A1, SPOP, ESAM, LYN, CELF1, NMD3, DIS3, TGFB3, TRIP6, TRIM22, DFFA, HLA-DQA1, SMN1, SF3A2, REEP4, C19orf48P, HINT3, CSF1R, DEFB4A, TRAPPC8, MUC2, ADH1B,
HLA-F, HCG4P11, SREBF2, RHOQ, PI3, CPB1, SLC44A5, DEFA5, CRNN, CHP2, CDK5, SLC29A2, CHMP7, FLG, BMI1, AKAP8L, EFEMP1, SEPTIN9, TMEM87B, ATAD2, ATF3, CCL5, NCOA2, TLR7, LIN9,
TMEM132A, LEMD3, PTGER1, HK2, OLFML1, UHRF1, PLS3, STK3, CUX1, AK3, EIF4H, IPMK, ZNF764, SENP6, POLA1, PBK, LAMP2, SLC29A1, PDE3A, RPL12, EML1, JAG2, MAPK9, LPA, PPP1R14A,
MSH6, MIR95, SAMD8, TLR6, CDC14A, SAP18, P2RX7, MATR3, RPL7P32, RPL26, TNFAIP1, MORF4L2, SGK1, HPSE, BGN, SERPINB3, PSMD14, DNASE1L2, DEFB126, ADM, FCHO1, DYNLL1, RBSN, ZBTB14, RP2,
VDAC2, ZC3H15, CTNNB1, ITGA6, CHCHD10, YWHAH, MYBBP1A, ARHGEF2, RAB8A, TXNDC11, GGA1, FXN, MIF4GD, PIP4P1, SMAD4, ARL17B, NBR2, COG1, ARSH, ANXA8L1, HSD11B2, NME2, TMF1, SLCO4A1, CCNT2,
KLF9, ING2, SP3, TAFAZZIN, RIPK1, TRIM7, ETS2, MMP15, POLL, CISH, CYGB, COX15, DSP, SPATA8, RBPJ, ZNF516, STX8, FBXW5, ARNT, TRAPPC2, LYVE1, NFYA, IGFBP5, SETDB1, MT2A,
IDH2, HOXA9, HNRNPR, CCL14, TP53BP2, MMP25, CD1D, ATXN10, MYLK, CDK8, EDNRA, BAG3, NOP10, GLE1, RIGI, CUTA, ACR, RPL7A, LRIG2, AMHR2, TPM1, KRT75, CCL20, CD40, MSN,
PIGF, IPO7, WNK1, ZBTB17, PRMT7, MDC1, BAG4, FXYD1, RPS25, NQO1, GNG8, FBXO17, PIAS1, CNR1, DCK, LVRN, CAND1, SEC31A, SLCO1C1, TYR, FAAP24, LGALS13, CADM1, BTG2, TNFAIP3,
DCAF11, E2F4, ZC3HC1, CRHR1, MTRFR, FGA, MAML2, ROCK1, HOXD9, PSG5, ANXA8, NPS, HBD, NOD1, ULBP1, EWSR1, NEK11, DNAI4, TASOR2, AARS1, PIBF1
